Organism: Homo sapiens
Source: Harmonizome dataset GO Biological Process Annotations 2015
Set type: biological process

Genes (6):
SOX11, MMP25, DLG1, FOXE1, FZD1, FZD2

Set: hard palate development
The biological process whose specific outcome is the progression of the hard palate from an initial condition to its mature state. This process begins with the formation of the structure and ends with the mature structure, whatever form that may be including its natural destruction. The hard palate is the anterior portion of the palate consisting of bone and mucous membranes. (Gene Ontology, GO_0060022)
Link: http://amigo.geneontology.org/amigo/term/GO:0060022
